Organism: Mus musculus
Source: Gene Ontology annotations
Aspect: biological process
Evidence codes: IBA biological aspect of ancestor; IEA electronic annotation; ISO sequence orthology; ISS sequence or structural similarity

Genes annotated directly (7):
- Abhd12 (abhydrolase domain containing 12): involved in, IEA; ISO
- Lipc (lipase C, hepatic type): involved in, ISO
- Pla2g4c (phospholipase A2, group IVC (cytosolic, calcium-independent)): involved in, IBA; IEA; ISO
- Pla2g4d (phospholipase A2, group IVD): involved in, ISS; IBA; IEA; ISO
- Prdx6 (peroxiredoxin 6): involved in, ISO
- Prdx6b (peroxiredoxin 6B): involved in, ISO
- Smpd4 (sphingomyelin phosphodiesterase 4): involved in, IBA; ISO

Genes annotated directly: involved in, IBA (7):
Gdpd1 Gdpd3 Gpcpd1 Pla2g4a Pla2g4b Pla2g4e Pla2g4f

Further genes annotated to more specific terms (19):
- Pnpla8 (patatin-like phospholipase domain containing 8)
- Abhd16a (abhydrolase domain containing 16A)
- Abhd12b (abhydrolase domain containing 12B)
- Pnliprp2 (pancreatic lipase-related protein 2)
- Plcb1 (phospholipase C, beta 1)
- Pla2g15 (phospholipase A2, group XV)
- Synj1 (synaptojanin 1)
- Pnpla7 (patatin-like phospholipase domain containing 7)
- Pla2g7 (phospholipase A2, group VII (platelet-activating factor acetylhydrolase, plasma))
- Inpp5f (inositol polyphosphate-5-phosphatase F)
- Plcb3 (phospholipase C, beta 3)
- Plb1 (phospholipase B1)
- Pla2g6 (phospholipase A2, group VI)
- Pla2g10 (phospholipase A2, group X)
- Pla2g5 (phospholipase A2, group V)
- Plcg1 (phospholipase C, gamma 1)
- Pemt (phosphatidylethanolamine N-methyltransferase)
- Abhd16b (abhydrolase domain containing 16B)
- Enpp2 (ectonucleotide pyrophosphatase/phosphodiesterase 2)

GO term: glycerophospholipid catabolic process
The chemical reactions and pathways resulting in the breakdown of glycerophospholipids, any derivative of glycerophosphate that contains at least one O-acyl, O-alkyl, or O-alkenyl group attached to the glycerol residue.
Identifier: GO:0046475
Synonyms: glycerophospholipid breakdown; glycerophospholipid catabolism; glycerophospholipid degradation; phosphoglyceride catabolic process; phosphoglyceride catabolism
Parent terms: is a glycerophospholipid metabolic process; is a phospholipid catabolic process; is a glycerolipid catabolic process
Child terms with annotated genes: phosphatidylserine catabolic process (4); phosphatidylinositol catabolic process (5); phosphatidylglycerol catabolic process (2); phosphatidylcholine catabolic process (12); phosphatidylethanolamine catabolic process (5); platelet activating factor catabolic process (2); 1-phosphatidyl-1D-myo-inositol 4,5-bisphosphate catabolic process (1)
